Mercury poisoning
Homo sapiens, Enrichr library Rare Diseases GeneRIF Gene Lists

Set type: genes associated with a disease
Resource: https://www.ncbi.nlm.nih.gov/gene/about-generif

Genes (18):
- APOE (apolipoprotein E)
- BDNF (brain derived neurotrophic factor)
- COMT (catechol-O-methyltransferase)
- CPOX (coproporphyrinogen oxidase)
- EDN1 (endothelin 1)
- GSTM1 (glutathione S-transferase mu 1)
- GSTT1 (glutathione S-transferase theta 1)
- H19 (H19 imprinted maternally expressed transcript)
- HSPA1B (heat shock protein family A (Hsp70) member 1B)
- HSPA1L (heat shock protein family A (Hsp70) member 1 like)
- ITPKC (inositol-trisphosphate 3-kinase C)
- NOS3 (nitric oxide synthase 3)
- PLSCR1 (phospholipid scramblase 1)
- PTGS2 (prostaglandin-endoperoxide synthase 2)
- PTPN1 (protein tyrosine phosphatase non-receptor type 1)
- SLC22A6 (solute carrier family 22 member 6)
- SLC39A8 (solute carrier family 39 member 8)
- SLC6A4 (solute carrier family 6 member 4)
